microRNA set: myotube differentiation
Species: Homo sapiens
Database: miEAA, miRPathDB GO Biological process mature

microRNAs (13):
hsa-miR-125a-5p, hsa-miR-139-5p, hsa-miR-144-3p, hsa-miR-148a-3p, hsa-miR-153-3p, hsa-miR-184, hsa-miR-200b-3p, hsa-miR-200c-3p, hsa-miR-206, hsa-miR-22-3p, hsa-miR-34a-5p, hsa-miR-429, hsa-miR-9-5p
